FOXG1 (forkhead box G1)
Homo sapiens, RegNetwork

Targets (16):
- CDKN1A (cyclin dependent kinase inhibitor 1A)
- EEF1G (eukaryotic translation elongation factor 1 gamma)
- FOXH1 (forkhead box H1)
- FOXO1 (forkhead box O1)
- FOXO3 (forkhead box O3)
- FOXO4 (forkhead box O4)
- GDF9 (growth differentiation factor 9)
- HDAC1 (histone deacetylase 1)
- HES1 (hes family bHLH transcription factor 1)
- KDM5B (lysine demethylase 5B)
- SMAD1 (SMAD family member 1)
- SMAD2 (SMAD family member 2)
- SMAD3 (SMAD family member 3)
- SMAD4 (SMAD family member 4)
- TLE1 (TLE family member 1, transcriptional corepressor)
- TLE3 (TLE family member 3, transcriptional corepressor)
